Organism: Drosophila melanogaster
Source: GTRD 18.06
Method: at least one ChIP-seq meta-cluster of the factor in the promoter, -1000 to +100 bp from the transcription start site

Bound genes (549):
peg, SLC5A11, CG14207, CG8188, mnd, chb, chas, Pde11, l(3)04053, lncRNA:CR43126, lncRNA:CR44091, Cht11, slow, PIG-F, Pgk, asRNA:CR46264, Hsp27, Ran, lncRNA:CR43716, lncRNA:CR45421, CG31789, Ids, msi, Pdrg1, CG45064,
CG2698, lncRNA:CR44331, yps, PIG-Q, row, Ugt50B3, spri, prtp, t-cup, CG13631, Tina-1, CG18622, lncRNA:CR44537, CG31431, Gapdh2, CG1824, CG42637, Msr-110, snoRNA:Me28S-G3255a, CG13018, Reck, St2, Sptr, lncRNA:CR44503, CG33116,
CG13933, Chro, Wdr37, Dll, CG13047, CG34196, chif, lncRNA:CR44936, vers, C3G, CG7220, regucalcin, px, Cpr62Ba, Mhcl, Gcn5, Sec16, Tep4, Dpp10, CG1227, ASPP, C1GalTA, CG14440, orion, CG9674,
Apoltp, CR43670, amon, fray, tRNA:Met-CAT-1-2, CG42747, CG7369, shep, Pax, Lmpt, Tom7, Timp, par-6, CG9921, CG3009, CR33222, CG44286, CG13807, Fsn, Ptpmeg2, GstT4, CG7694, peb, Karl, elav,
lncRNA:CR44547, bbg, aralar1, CG11964, lncRNA:CR45643, alc, HmgZ, CG2145, eg, Uhg4, Msp300, CG1632, magu, Idh3g, CG2608, FBgn0028336, Lon, CG7328, tRNA:Gln-TTG-2-1, NimC4, CG34136, CG7394, Hs3st-A, CG9815, brwl,
GNBP1, orb2, Coq4, CG32369, lncRNA:CR44149, CG31174, CG11710, HP6, Sk2, CG11309, CG32137, pbl, lncRNA:CR44222, sdk, Cen, lncRNA:CR31044, GNBP2, CG8079, RapGAP1, Osi24, CG3603, CG31807, CG4496, tin, CG15784,
RluA-1, PNPase, FBgn0036999, CG1907, CG13085, Tsp5D, fws, Rdh1, Stt3A, CG7632, dnc, lncRNA:CR42794, Fs, CG31869, lncRNA:CR45517, tRNA:Glu-CTC-3-1, CG9004, CG2246, CG4586, Coq3, stv, l(1)G0320, CG7849, Boot, CG7896,
l(2)k09848, asRNA:CR46145, MFS18, Bcat, l(2)k01209, sgg, lncRNA:CR43287, lncRNA:CR44421, Gprk2, lncRNA:CR45399, CG12708, twz, Reph, CG13921, ZnT77C, P5CDh1, frc, Jheh2, CG4297, CadN, bbx, C901, Ir94h, CG34038, CG12206,
lncRNA:CR43963, Art3, mbl, Idgf2, CBP, js, CG2617, rost, Fatp2, CG3655, CG1208, mir-2491, CG6330, Kank, jing, lncRNA:CR32636, CG5611, nej, Mtl, CG18735, swa, Lpin, CG10077, CG9948, AMPdeam,
CG34206, sff, CG34417, lin-52, CG13204, CG43783, E(z), CG9784, CG32100, GstE13, CG44569, CG12643, spz3, mgl, snoRNA:Or-aca2, RasGAP1, Cyp6a16, Cdc16, PolD2, CG7737, CG1635, lncRNA:CR45568, MFS10, E(spl)mdelta-HLH, brm,
stg, CG13566, tty, CG7884, CG17726, mRpL41, CG17075, cpo, lncRNA:CR43883, asRNA:CR45827, Nepl20, Fur1, Ilp6, CG9522, CG12316, Tet, CG32176, Tsp42El, CG13082, CG14100, CG5910, CG13016, Cpr72Eb, Nplp1, CG8419,
CG15771, CG12768, ct, lncRNA:CR43649, bves, Mer, CG12935, lncRNA:CR34335, alphaCOP, capu, pico, Argk1, CG32512, CG8034, CG5321, Src64B, CG14968, lncRNA:CR44681, CG4558, CG32767, Amun, Ac13E, CG15172, Mec2, papi,
CG9981, CG1275, lncRNA:flam, Sarm, CG2816, aay, Rad51D, fliI, CG18428, Dsp1, Cnx99A, yin, CG4743, cry, CG42268, CG1572, trol, Dif, Alp12, rdgC, Lamtor3, CG13390, ND-ASHI, CG17294, CG14434,
Nepl19, bys, NijA, CG3638, Ank2, Mad, sdt, Vps33B, Hexo2, CG15905, snoRNA:Me28S-A982a, Hmg-2, Kmn2, Ugalt, CG1806, Cyp6a2, eIF4EHP, Acox57D-d, Tgi, CG5541, CG6006, CG8100, CG6178, CG7330, lncRNA:CR44713,
Phyhd1, FBgn0264816, CG7379, FBgn0050456, sty, sls, snoRNA:Psi28S-2949, lncRNA:CR45306, Syx1A, FBgn0019643, Fkbp14, CG14441, CG11041, lncRNA:CR42657, Dic1, FBgn0265191, RpS6, Dp, Tom, CG8112, Keap1, Tcs5, sm, Trp1, Kah,
CG45544, AsnS, fkh, Kal1, Cyp310a1, Rnp4F, CLIP-190, nebu, Fhos, DNaseII, FBgn0003328, SCOT, asRNA:CR44179, Mcad, tRNA:Leu-CAA-2-2, lncRNA:CR31840, CG18549, phr6-4, lncRNA:CR44723, H2.0, Hnf4, FBgn0033356, orb, blot, SNF4Agamma,
CG45065, DCP2, CG1888, FBgn0004364, CG42240, CG8046, asRNA:CR44512, Elp5, l(2)34Fd, Ent2, GNBP3, Ssl1, CG34221, lncRNA:CR46210, prage, CG15628, CG8142, Dtwd2, Pal1, p38a, Trmt6, CG12730, CG5758, CG30440, nord,
mRpL24, Mal-A5, betaggt-I, Setd3, CG5535, ed, snoRNA:Or-aca5, PKD, lncRNA:CR44651, mlt, Syx4, ph-p, lncRNA:CR44619, app, ND-75, mars, CG32772, CG34056, CG1146, grp, MED15, lola, dpr20, CG31808, mRpS10,
Brf, U2af50, lncRNA:CR44299, Mob2, Dpit47, Magi, ZnT63C, Fmo-1, CG13501, org-1, lncRNA:CR44709, AnxB10, Bacc, CG42671, mRpL23, pigs, bnl, ds, Hsc70-3, sds22, Corp, daw, cmb, wtrw, CG32115,
CG2930, CG43658, OtopLa, tyn, CG10165, Ca-alpha1T, APP-BP1, Glyp, Ppcs, CG18507, CG2772, aru, CG31778, Csk, CG12998, CG3168, Pld3, Arl1, Irbp18, CG5888, sky, CG11151, oxt, Hsdl2, Fas2,
Gyc76C, CG13737, Mkp3, lncRNA:CR44699, Gmap, Ucp4A, CG8788, out, Glys, Elp6, lncRNA:CR45052, Lrt, Swt1, Bhmt, dmGlut, Rab5, FBgn0086031, mal, CG1607, CG9743, CG14502, Ptp99A, CG10413, fw, asRNA:CR45682,
CG9471, pod1, ver, MYPT-75D, by, CG42394, FBgn0053199, CG13919, CG10660, CG13101, RpS28b, lncRNA:CR45650, CG10962, moody, Cnep1r2, lncRNA:CR44339, sea, CHMP2B, CG32687, ftz-f1, Ac78C, eIF2Bbeta, CG12075, CG10694

Factor: Pif1B (PFTAIRE-interacting factor 1B)
